Organism: Mus musculus (genes given as human orthologs)
Source: Harmonizome dataset Allen Brain Atlas Adult Mouse Brain Tissue Gene Expression Profiles
Set type: tissue
Association: gene-tissue associations by differential expression of gene across tissues
Measurement: gene expression by in situ hybridization

High expression (71):
- SLC9B2 (solute carrier family 9 member B2)
- SLC37A2 (solute carrier family 37 member 2)
- EXD1 (exonuclease 3'-5' domain containing 1)
- BCAS1 (brain enriched myelin associated protein 1)
- FAM169A (family with sequence similarity 169 member A)
- CLPTM1L (CLPTM1 like)
- GLTPD2 (glycolipid transfer protein domain containing 2)
- TEDDM1 (transmembrane epididymal protein 1)
- MBOAT1 (membrane bound glycerophospholipid O-acyltransferase 1)
- ALDOC (aldolase, fructose-bisphosphate C)
- POPDC1 (popeye domain cAMP effector 1)
- DNAH8 (dynein axonemal heavy chain 8)
- EN1 (engrailed homeobox 1)
- SLC6A3 (solute carrier family 6 member 3)
- IL33R (interleukin 33 receptor)
- ALDH1A1 (aldehyde dehydrogenase 1 family member A1)
- SLC18A2 (solute carrier family 18 member A2)
- CHRNB3 (cholinergic receptor nicotinic beta 3 subunit)
- AWAT2 (acyl-CoA wax alcohol acyltransferase 2)
- FOXA1 (forkhead box A1)
- CDC6 (cell division cycle 6)
- SLC17A8 (solute carrier family 17 member 8)
- KLF11 (KLF transcription factor 11)
- MRPL21 (mitochondrial ribosomal protein L21)
- LIX1 (limb and CNS expressed 1)
- CHDH (choline dehydrogenase)
- LRRC61 (leucine rich repeat containing 61)
- POSTN (periostin)
- CYP2F1 (cytochrome P450 family 2 subfamily F member 1)
- NTSR1 (neurotensin receptor 1)
- SLC35H1 (solute carrier family 35 member H1)
- PTGER2 (prostaglandin E receptor 2)
- DDC (dopa decarboxylase)
- SLC46A2 (solute carrier family 46 member 2)
- POC1B (POC1 centriolar protein B)
- GUCY2C (guanylate cyclase 2C)
- C8orf76 (chromosome 8 open reading frame 76)
- BBS4 (Bardet-Biedl syndrome 4)
- GLYCTK (glycerate kinase)
- C1QL2 (complement C1q like 2)
- XRCC3 (X-ray repair cross complementing 3)
- CEP43 (centrosomal protein 43)
- THADA (THADA armadillo repeat containing)
- MOS (MOS proto-oncogene, serine/threonine kinase)
- APOC4 (apolipoprotein C4)
- CCDC89 (coiled-coil domain containing 89)
- ISL2 (ISL LIM homeobox 2)
- MPL (MPL proto-oncogene, thrombopoietin receptor)
- SHD (Src homology 2 domain containing transforming protein D)
- SPIN4 (spindlin family member 4)
- SLC13A2 (solute carrier family 13 member 2)
- KIF3A (kinesin family member 3A)
- NTN1 (netrin 1)
- MICOS10 (mitochondrial contact site and cristae organizing system subunit 10)
- NSUN4 (NOP2/Sun RNA methyltransferase 4)
- SLC45A1 (solute carrier family 45 member 1)
- GCH1 (GTP cyclohydrolase 1)
- RBPJ (recombination signal binding protein for immunoglobulin kappa J region)
- INVS (inversin)
- GHSR (growth hormone secretagogue receptor)
- LRRC24 (leucine rich repeat containing 24)
- SLC6A4 (solute carrier family 6 member 4)
- PRSS21 (serine protease 21)
- NAA50 (N-alpha-acetyltransferase 50, NatE catalytic subunit)
- CLIC6 (CLIC family member 6)
- MBD5 (methyl-CpG binding domain protein 5)
- NLRP12 (NLR family pyrin domain containing 12)
- MIF (macrophage migration inhibitory factor)
- EIF3L (eukaryotic translation initiation factor 3 subunit L)
- IQCJ (IQ motif containing J)
- KCNS3 (potassium voltage-gated channel modifier subfamily S member 3)

Low expression (128):
- CLEC4A (C-type lectin domain family 4 member A)
- GPRC5A (G protein-coupled receptor class C group 5 member A)
- HOXB3 (homeobox B3)
- G2E3 (G2/M-phase specific E3 ubiquitin protein ligase)
- GNA14 (G protein subunit alpha 14)
- LY96 (lymphocyte antigen 96)
- PUS3 (pseudouridine synthase 3)
- POLR2G (RNA polymerase II subunit G)
- TEX28 (testis expressed 28)
- IL18RAP (interleukin 18 receptor accessory protein)
- PLCB2 (phospholipase C beta 2)
- CALHM4 (calcium homeostasis modulator family member 4)
- MZF1 (myeloid zinc finger 1)
- KCNK4 (potassium two pore domain channel subfamily K member 4)
- STIL (STIL centriolar assembly protein)
- TMEM52 (transmembrane protein 52)
- DUSP23 (dual specificity phosphatase 23)
- S100A13 (S100 calcium binding protein A13)
- EEF2KMT (eukaryotic elongation factor 2 lysine methyltransferase)
- GNRH1 (gonadotropin releasing hormone 1)
- HUS1B (HUS1 checkpoint clamp component B)
- GOLGA4 (golgin A4)
- HSCB (HscB mitochondrial iron-sulfur cluster cochaperone)
- MID1 (midline 1)
- CCND2 (cyclin D2)
- GLIPR2 (GLI pathogenesis related 2)
- RBM44 (RNA binding motif protein 44)
- TTC9B (tetratricopeptide repeat domain 9B)
- INHBE (inhibin subunit beta E)
- GKN1 (gastrokine 1)
- SLC39A2 (solute carrier family 39 member 2)
- PTPRR (protein tyrosine phosphatase receptor type R)
- C6orf15 (chromosome 6 open reading frame 15)
- CAPG (capping actin protein, gelsolin like)
- CIB1 (calcium and integrin binding 1)
- SHC4 (SHC adaptor protein 4)
- PLPPR1 (phospholipid phosphatase related 1)
- TMEM215 (transmembrane protein 215)
- RNF20 (ring finger protein 20)
- GLOD5 (glyoxalase domain containing 5)
- TNS4 (tensin 4)
- FNDC3B (fibronectin type III domain containing 3B)
- MESP1 (mesoderm posterior bHLH transcription factor 1)
- TAB2 (TGF-beta activated kinase 1 (MAP3K7) binding protein 2)
- MYO1E (myosin IE)
- FGF17 (fibroblast growth factor 17)
- PCDHA13 (protocadherin alpha 13)
- TAS2R31 (taste 2 receptor member 31)
- SLC51B (SLC51 subunit beta)
- CXorf65 (chromosome X open reading frame 65)
- SKA1 (spindle and kinetochore associated complex subunit 1)
- IL6 (interleukin 6)
- TCP11X2 (t-complex 11 family, X-linked 2)
- TCTN2 (tectonic family member 2)
- UBE2E1 (ubiquitin conjugating enzyme E2 E1)
- CEP112 (centrosomal protein 112)
- CNEP1R1 (CTD nuclear envelope phosphatase 1 regulatory subunit 1)
- COX18 (cytochrome c oxidase assembly factor COX18)
- HIVEP3 (HIVEP zinc finger 3)
- C10orf90 (chromosome 10 open reading frame 90)
- TNIK (TRAF2 and NCK interacting kinase)
- ZNF408 (zinc finger protein 408)
- HTR7 (5-hydroxytryptamine receptor 7)
- SELENBP1 (selenium binding protein 1)
- SLC10A5 (solute carrier family 10 member 5)
- MATN3 (matrilin 3)
- COX7A1 (cytochrome c oxidase subunit 7A1)
- GPR149 (G protein-coupled receptor 149)
- TAF12 (TATA-box binding protein associated factor 12)
- AP1S2 (adaptor related protein complex 1 subunit sigma 2)
- STRC (stereocilin)
- SYCE1 (synaptonemal complex central element protein 1)
- ADAMTS20 (ADAM metallopeptidase with thrombospondin type 1 motif 20)
- AXIN2 (axin 2)
- SLC2A9 (solute carrier family 2 member 9)
- BAG4 (BAG cochaperone 4)
- TRAT1 (T cell receptor associated transmembrane adaptor 1)
- CSTA (cystatin A)
- SLCO4C1 (solute carrier organic anion transporter family member 4C1)
- C1orf162 (chromosome 1 open reading frame 162)
- PKP3 (plakophilin 3)
- TRIP6 (thyroid hormone receptor interactor 6)
- ACBD7 (acyl-CoA binding domain containing 7)
- FOXR1 (forkhead box R1)
- SLURP1 (secreted LY6/PLAUR domain containing 1)
- GHRH (growth hormone releasing hormone)
- OXNAD1 (oxidoreductase NAD binding domain containing 1)
- DTX2 (deltex E3 ubiquitin ligase 2)
- IFI44L (interferon induced protein 44 like)
- ARL5B (ARF like GTPase 5B)
- MGAT4A (alpha-1,3-mannosyl-glycoprotein 4-beta-N-acetylglucosaminyltransferase A)
- DNAH14 (dynein axonemal heavy chain 14)
- SYCP3 (synaptonemal complex protein 3)
- MEIOB (meiosis specific with OB-fold)
- OSMR (oncostatin M receptor)
- BTNL2 (butyrophilin like 2)
- SRPK3 (SRSF protein kinase 3)
- SPTB (spectrin beta, erythrocytic)
- TNFSF15 (TNF superfamily member 15)
- OR9Q1 (olfactory receptor family 9 subfamily Q member 1)
- LILRB4 (leukocyte immunoglobulin like receptor B4)
- HOXD12 (homeobox D12)
- OR7C1 (olfactory receptor family 7 subfamily C member 1)
- OR4C45 (olfactory receptor family 4 subfamily C member 45 (gene/pseudogene))
- FOXA3 (forkhead box A3)
- ZDHHC18 (zDHHC palmitoyltransferase 18)
- MCM6 (minichromosome maintenance complex component 6)
- ZDHHC23 (zDHHC palmitoyltransferase 23)
- TRPV2 (transient receptor potential cation channel subfamily V member 2)
- CCDC122 (coiled-coil domain containing 122)
- PARD3B (par-3 family cell polarity regulator beta)
- SSMEM1 (serine rich single-pass membrane protein 1)
- STK17B (serine/threonine kinase 17b)
- INS (insulin)
- AP4E1 (adaptor related protein complex 4 subunit epsilon 1)
- TENT5D (terminal nucleotidyltransferase 5D)
- GATC (glutamyl-tRNA amidotransferase subunit C)
- PCDHGB2 (protocadherin gamma subfamily B, 2)
- CATSPER1 (cation channel sperm associated 1)
- GRAP (GRB2 related adaptor protein)
- LHX6 (LIM homeobox 6)
- DRC5 (dynein regulatory complex subunit 5)
- SLC12A1 (solute carrier family 12 member 1)
- GNA12 (G protein subunit alpha 12)
- GALNT7 (polypeptide N-acetylgalactosaminyltransferase 7)
- IQCF5 (IQ motif containing F5)
- ISLR2 (immunoglobulin superfamily containing leucine rich repeat 2)
- HBEGF (heparin binding EGF like growth factor)

Gene list: basal plate of m1
